Gene list: succinate-coa ligase complex (adp-forming)
Species: Homo sapiens
Database: Harmonizome dataset COMPARTMENTS Text-mining Protein Localization Evidence Scores
Description: A heterodimeric enzyme complex, composed of an alpha and beta chain, most usually found in (but not limited to) bacteria. Functions in the TCA cycle, hydrolyzing succinyl-CoA into succinate and CoA, thereby forming ATP. (Gene Ontology, GO_0009361)
Set type: cellular component
Association: protein-cellular component associations from automated text-mining of biomedical literature
Measurement: association by text-mining

Genes (12):
SUCLA2, POLG2, NADK, SUCLG1, SLC25A4, RRM2B, MPV17, DGUOK, MMD, TYMP, TWNK, POLG
